Organism: Xenopus laevis
Source: Gene Ontology annotations
Aspect: biological process
Evidence codes: IEA electronic annotation

Genes annotated directly (1):
- odc1.L (ornithine decarboxylase 1 L homeolog): acts upstream of or within, IEA

GO term: putrescine biosynthetic process
The chemical reactions and pathways resulting in the formation of putrescine, 1,4-diaminobutane; putrescine can be synthesized from arginine or ornithine and is the metabolic precursor of spermidine and spermine.
Identifier: GO:0009446
Synonyms: putrescine anabolism; putrescine biosynthesis; putrescine formation; putrescine synthesis
Parent terms: is a polyamine biosynthetic process; is a putrescine metabolic process
